# regulation of dendrite morphogenesis (GO:0048814)

Organism: Mus musculus
Source: miEAA, GO Annotations indirect mature

microRNAs (107):
- mmu-let-7b-5p
- mmu-miR-105
- mmu-miR-106a-5p
- mmu-miR-106b-5p
- mmu-miR-1187
- mmu-miR-1191a
- mmu-miR-1192
- mmu-miR-1198-5p
- mmu-miR-124-3p
- mmu-miR-1264-3p
- mmu-miR-129-5p
- mmu-miR-136-5p
- mmu-miR-141-5p
- mmu-miR-148a-3p
- mmu-miR-148b-3p
- mmu-miR-149-5p
- mmu-miR-152-3p
- mmu-miR-155-5p
- mmu-miR-15a-5p
- mmu-miR-17-5p
- mmu-miR-181a-5p
- mmu-miR-183-5p
- mmu-miR-1897-5p
- mmu-miR-1958
- mmu-miR-1971
- mmu-miR-1981-5p
- mmu-miR-19b-3p
- mmu-miR-200c-5p
- mmu-miR-204-5p
- mmu-miR-205-5p
- mmu-miR-20a-5p
- mmu-miR-20b-5p
- mmu-miR-223-3p
- mmu-miR-24-3p
- mmu-miR-26a-5p
- mmu-miR-291a-3p
- mmu-miR-294-3p
- mmu-miR-295-3p
- mmu-miR-297a-5p
- mmu-miR-297b-3p
- mmu-miR-297b-5p
- mmu-miR-297c-5p
- mmu-miR-301b-3p
- mmu-miR-302a-3p
- mmu-miR-302b-3p
- mmu-miR-302d-3p
- mmu-miR-3065-5p
- mmu-miR-3069-3p
- mmu-miR-3093-3p
- mmu-miR-3095-3p
- mmu-miR-3095-5p
- mmu-miR-30e-5p
- mmu-miR-3110-5p
- mmu-miR-324-3p
- mmu-miR-329-3p
- mmu-miR-340-5p
- mmu-miR-344-3p
- mmu-miR-34b-5p
- mmu-miR-362-3p
- mmu-miR-381-3p
- mmu-miR-3969
- mmu-miR-425-5p
- mmu-miR-466a-3p
- mmu-miR-466a-5p
- mmu-miR-466d-3p
- mmu-miR-466d-5p
- mmu-miR-466e-3p
- mmu-miR-466e-5p
- mmu-miR-466f-3p
- mmu-miR-466h-3p
- mmu-miR-466i-3p
- mmu-miR-466i-5p
- mmu-miR-466k
- mmu-miR-466l-5p
- mmu-miR-466m-3p
- mmu-miR-466n-3p
- mmu-miR-466o-3p
- mmu-miR-466p-5p
- mmu-miR-466q
- mmu-miR-467f
- mmu-miR-467g
- mmu-miR-489-3p
- mmu-miR-495-3p
- mmu-miR-5098
- mmu-miR-5101
- mmu-miR-511-3p
- mmu-miR-5125
- mmu-miR-5126
- mmu-miR-539-3p
- mmu-miR-541-5p
- mmu-miR-669a-3-3p
- mmu-miR-669a-3p
- mmu-miR-669c-3p
- mmu-miR-669f-3p
- mmu-miR-669m-3p
- mmu-miR-669n
- mmu-miR-669o-3p
- mmu-miR-693-3p
- mmu-miR-709
- mmu-miR-742-3p
- mmu-miR-743a-3p
- mmu-miR-743b-3p
- mmu-miR-7b-5p
- mmu-miR-876-5p
- mmu-miR-9-5p
- mmu-miR-93-5p
- mmu-miR-96-5p
